Acidosis
Homo sapiens, Enrichr library DisGeNET

Set type: genes associated with a disease
Resource: https://www.disgenet.org

Genes (12):
- KCNK2 (potassium two pore domain channel subfamily K member 2)
- SLC9A4 (solute carrier family 9 member A4)
- IGF1 (insulin like growth factor 1)
- CYP11A1 (cytochrome P450 family 11 subfamily A member 1)
- SLC12A7 (solute carrier family 12 member 7)
- IGK (immunoglobulin kappa locus)
- CA9 (carbonic anhydrase 9)
- PDP1 (pyruvate dehydrogenase phosphatase catalytic subunit 1)
- IGFBP3 (insulin like growth factor binding protein 3)
- EPG5 (ectopic P-granules 5 autophagy tethering factor)
- GPR65 (G protein-coupled receptor 65)
- HSD3B2 (hydroxy-delta-5-steroid dehydrogenase, 3 beta- and steroid delta-isomerase 2)
